Organism: Schizosaccharomyces pombe
Source: Gene Ontology annotations
Aspect: cellular component
Evidence codes: IBA biological aspect of ancestor; IEA electronic annotation

Genes annotated directly (2):
- spn3: part of, IBA
- spn1: part of, IBA

Genes annotated directly: part of, IBA; IEA (5):
spn7, spn2, spn4, spn5, spn6

GO term: septin complex
A protein complex containing septins. Typically, these complexes contain multiple septins and are oligomeric.
Identifier: GO:0031105
Parent terms: is a protein-containing complex; part of cell cortex; part of septin cytoskeleton
Child terms with annotated genes: mitotic septin complex (4); meiotic septin complex (4)
